# FOXA2 (forkhead box A2) (part 3 of 11)

Organism: Homo sapiens
Source: UniBind robust binding sites
Method: ChIP-seq peaks with a well-placed motif match, within 1000 bases of a transcription start site; from most of the collection's experiments

Genes with a site, most supported first, continued:
ENSG00000239872, LOC101927588, MIR1206, KLF4P1, ENSG00000288876, HAUS6, PLIN2, FOCAD, REXO6P, GALT, ENSG00000258728, FAM221B, ENSG00000285645, RNU4-29P, ISCA1, ENSG00000200570, ENSG00000286850, ZNF510, ZNF483, CDK5RAP2, LHX6, ENSG00000225078, PSMB7, AL589923.1, LINC01503,
MIR6856, NUP214, BRD3, RPGR, MAGIX, ENSG00000224556, RPS6KA6, TCEAL4, NXT2, GRIA3, AC006157.1, ACAP3, PUSL1, ENSG00000270330, ENSG00000289380, DDI2, RNU1-2, ENSG00000158747, NBPF3, HMGCL, PNRC2, AL020997.2, ENSG00000238231, TRIM62, ZMYM4-AS1,
RPS2P13, SF3A3, HPCAL4, RNU7-121P, RNU5F-1, ENSG00000291138, RNA5SP48, BTF3L4, IFT25, PARS2, MIR4422HG, ENSG00000260971, C8B, TACSTD2, AL035416.1, RNU6-1177P, ATG4C, DNAJC6, LRRC7-AS1, NEGR1, ENSG00000280317, AC092813.2, ODF2L, PKN2, RWDD3,
PLPPR4, RTCA, ENSG00000224616, NTNG1, ENSG00000280186, AL450468.2, LOC100287840, VANGL1, ENSG00000187481, RNVU1-2, MIR6077, VPS72, SNX27, TDRKH, ENSG00000240667, NUP210L, EFNA3, CLK2, TSACC, CCT3, ENSG00000271890, ENSG00000289484, ENSG00000273112, GPR161, ENSG00000227177,
KLHL20, PRG4, PDC, AL357793.1, MIR181A1, MIR181B1, NR5A2, CSRP1, OPTC, ATP2B4, LOC105371689, DSTYK, AL023754.2, SPATA45, SMYD2, MIR194-1, ENSG00000229399, H2BC27P, AGT, SLC35F3, LOC124904553, AL355472.2, ENSG00000289057, LYST, AL139161.1,
CHRM3-AS1, AL590483.1, AL513303.1, LOC124900291, AKR1C4, LINC02649, ARHGAP22, ENSG00000226389, ASAH2, MRPL35P2, ENSG00000236375, SAR1A, LOC105378353, AC018511.1, AC018511.2, ENSG00000279814, ZMIZ1, SFTPA2, MINPP1, MIR4678, ENSG00000286445, ENSG00000275693, AL358613.2, HELLS, ALDH18A1,
AC021037.1, R3HCC1L, BTRC, ACTR1A, MXI1, MGMT, C10orf143, ENSG00000255533, IFITM2, ENSG00000288681, CTSD, STIM1-AS1, PPFIBP2, TMEM41B, AC011092.3, NUCB2, ENSG00000171714, NUP160, OR5B19P, OR5B2, ENSG00000255265, AP000640.1, AP000777.2, CHRM1-AS1, MRPL49,
FAU, ENSG00000255200, MALAT1, ENSG00000248903, ARHGEF17, INTS4, ENSG00000279304, BIRC2, ENSG00000288833, TMEM123-DT, MMP27, C11orf65, HSPB2, HSPB2-C11orf52, TIMM8B, SDHD, ENSG00000255292, TEX12, APOA1, TLCD5, ARHGEF12, AP001977.1, OR8Q1P, ENSG00000254591, LINC02098,
ZBTB44, ANO2, ENSG00000256237, BORCS5, CDKN1B, GPRC5D-AS1, PLBD1-AS2, ART4, ARHGDIB, ETNK1, RNA5SP354, ENSG00000202187, IPO8, AC012673.1, ENSG00000276058, YARS2, AC087588.3, ANO6, LOC124900322, ENSG00000280054, AC008147.1, ENSG00000278842, KRT7-AS, KRT81, ATF7,
ATF7-NPFF, SUOX, RBMS2, ENSG00000257953, USP15, MIR6125, HMGA2, HMGA2-AS1, RAB3IP, FAABTP, MIR617, ENSG00000257169, SART3, VPS29, VHRT, TAOK3, AC068768.1, CDK2AP1, AC068790.5, MIR5188, LINC02826, LOC100419932, AC108704.1, ENSG00000280217, XPO4,
LOC124903135, MIPEP, PCOTH, ENSG00000225674, SPATA13, POMP, ENSG00000279025, PROSER1, FAM216B, SLC25A30, ENSG00000251015, SUCLA2-AS1, CYSLTR2, RNY1P6, ENSG00000235879, MIR623, ENSG00000229152, AL355075.3, TRAJ31, IRF9, ENSG00000258107, G2E3-AS1, COCH-AS1, NUBPL, ENSG00000257155,
AL355112.1, NKX2-1, ENSG00000253563, LOC100422334, LOC105370460, ENSG00000214900, ENSG00000289866, RTRAF, PSMC6, CNIH1, DLGAP5, RPL21P6, PSMA3, SIX1, SNAPC1, RHOJ, ENSG00000270912, AL121820.2, ZFP36L1, AL133445.3, ACYP1, ZC2HC1C, AL049780.2, TGFB3, LINC02328,
FOXN3-AS2, BDKRB2, ENSG00000258691, LOC124903417, MIR654, MIR300, MIR376B, MIR376A1, TJP1, AC022613.2, ENSG00000270500, CDIN1, ENSG00000259288, RAD51, RAD51-AS1, ENSG00000259521, ENSG00000258461, RNU1-78P, ENSG00000179362, FGF7, DTWD1, FAM227B, AC023906.3, ALDH1A2, ADAM10,
ENSG00000286897, AC007950.1, UBAP1L, FEM1B, THSD4, RNA5SP399, PPIAP46, MAN2C1, ENSG00000260274, NRG4, MTHFS, AC015871.7, ENSG00000259317, ENSG00000270322, AC091167.5, RCCD1, ENSG00000258384, AC106028.2, AC106028.4, ENSG00000259702, SPATA41, ENSG00000260803, HAGHL, NUBP2, SPSB3,
LINC00254, ENSG00000289722, MMP25, AJ003147.1, ALG1, AC012178.1, ENSG00000261617, DEXI, RSL1D1, ENSG00000263307, TNFRSF17, PDXDC1, AC138932.5, RPL15P20, RNU4-46P, PDZD9, VWA3A, KRABD5, CNEP1R1, LOC102723323, RBL2, ENSG00000280392, CFAP69P1, AARS1, ENSG00000261227,
AC099508.2, ENSG00000262583, TMEM231, ENSG00000278985, GCSH, ENSG00000260643, ENSG00000284512, ANKRD11-AS2, RNU6-430P, INPP5K, ENSG00000262445, DPH1, ENSG00000262402, AC087501.4, PRPSAP2, ENSG00000233098, SYPL1P2, LINC01992, SARM1, PIGS, TAOK1, MIR4523, EFCAB5, ENSG00000275613, ENSG00000275029,
RAPGEFL1, SMARCE1, KRTAP3-2, KRT19, RPL27, ENSG00000263798, UTP18, RNU6-1158P, MTMR4, ENSG00000289147, H3P42, NACA2, CCDC47, APOH, PRKAR1A, KCNJ16, ENSG00000243514, CDC42EP4, TTYH2, MGC16275, CBX8, P4HB, YES1, MYL12A, ENSG00000177337,
AP005120.1, ENSG00000289624, ZNF521, SS18, AC090365.1, LOC112268208, GAREM1, AC023421.1, LINC01416, ENSG00000264340, LOC107985177, PWWP3A, PIP5K1C, ENSG00000233270, RFX2, ENSG00000267299, INSR, ICAM5, ICAM4-AS1, GCDH, CYP4F3, CLEC4OP, ENSG00000288618, CYP4F11, RAB8A,
RAB3A, AC005759.1, ZNF43, LSM14A, ZNF30, ENSG00000270876, ZNF790-AS1, AC016590.1, COQ8B, EML2, DHX34, ENSG00000288827, GRWD1, GFY, CPT1C, ADM5, AC011495.3, ZNF611, LENG1, ISOC2, AC004076.2, LOC124907725, ENSG00000236790, UBXN2A, ITSN2,
ENSG00000224220, AC013403.2, TOGARAM2, ENSG00000230118, SRBD1, MSH6, ENSG00000233723, PAPOLG, LGALSL, ENSG00000223935, AFTPH, ENSG00000260101, MIR4434, LOC101927661, PNO1, LINC01291, LINC01849, ENSG00000281162, AC018878.1, AC005040.2, IL37, RNU6-744P, EPB41L5, ZEB2-AS1, RPL17P12,
AC104777.1, NR4A2, B3GALT1-AS1, ENSG00000213160, LINC01116, LINC01117, RNU6ATAC14P, AC006460.1, DNAH7, ANKRD44, ENSG00000225979, MOB4, RNY4P34, FAM117B, NDUFS1, EEF1B2, AC083900.1, ENSG00000289002, AC068051.1, ENSG00000279348, PLCD4, SPEG, AC011233.2, FARSB, SP100,
AC017104.3, ENSG00000289018, PDE6D, AC019130.1, ENSG00000251485, LINC01107, SDCBP2-AS1, AL136460.1, FLRT3, APMAP, AL035661.2, ZNF337, ENSG00000236456, LOC124904972, AL035420.1, NORAD, ENSG00000233711, OSER1, R3HDML-AS1, CCN5, SLC2A10, PREX1, ZFAS1, SNAI1, ENSG00000231703,
SYCP2, DIDO1, RNU6-426P, BTG3-AS1, LOC124900469, HUNK, AP001432.1, ETS2, ITGB2, ENSG00000288885, ENSG00000231004, KIAA1671-AS1, ZNRF3, NF2, ENSG00000248751, OSBP2, ENSG00000236054, AL022313.2, TRIOBP, CBY1, FAM227A, PACSIN2, KIAA0930, ATXN10, FP325332.1,
TATDN2, LOC102723663, RPL32, TBC1D5, ENSG00000265028, RBMS3-AS2, ENSG00000237982, ACVR2B, ULK4, NME6, PLXNB1, IP6K1, NEK4, SELENOK, ENSG00000289063, SNRPB2P1, PRICKLE2-AS3, LINC00506, LOC128031834, LOC124909401, TFG, CD47, TRAT1, BOC, MIR7976,
AC117480.1, RNA5SP139, COPG1, ATP2C1, NUDT16-DT, NUDT16, AMOTL2, ENSG00000214288, SLC25A36, GK5, ENSG00000241358, ENSG00000241202, LINC01998, MBNL1-AS1, SCARNA7, HMGN2P26, SOX2-OT, ENSG00000224563, UTS2B, ENSG00000231770, MIR3137, NAA50P2, AC092933.2, PIGX, BDH1,
RNF4, TMEM128, ENSG00000289032, ENSG00000279859, ENSG00000250243, LOC124900179, RNU6-1195P, GUF1, SLAIN2, LINC02380, RPS23P3, UGT2B10, MTHFD2L, AC093677.2, AC107072.1, ENSG00000239793, BMP2K-DT, ANTXR2, AFF1, ENSG00000251437, METAP1, MTTP, AC097459.1, ENSG00000251309, SLC39A8,
LINC02503, ENSG00000288913, LOC105377366, ENSG00000273007, PLK4, SLC7A11, ENSG00000261268, AC097372.1, FHIP1A, RN7SL446P, GASK1B-AS1, SMIM31, LINC01612, GALNT7-DT, IRF2, IRF2-DT, MIR4455, RNA5SP176, AC092336.1, DAP, DAP-DT, RETREG1, ADAMTS12, AC114277.1, NIPBL-DT,
AC034238.2, AC008914.1, ANKRD55, RNA5SP185, KIF2A, PIK3R1, RNU6-658P, MCTP1, RFESD, SEMA6A, SEMA6A-AS1, TNFAIP8, LOX, ZNF474, ENSG00000247311, LEAP2, TIFAB-AS1, AC106791.2, HSPA9, LOC124900193, VTRNA1-1, ENSG00000292256, AC005592.1, GRXCR2, RBM27,
RBM27-POU4F3, DPYSL3, AC011374.2, G3BP1, LOC100652758, ENSG00000249738, C1QTNF2, GABRG2, ENSG00000253660, ENSG00000254328, SFXN1, NSD1, GMDS, SLC22A23, LOC105374910, TMEM14B, TMEM14B-DT, ENSG00000272162, AL139807.1, ATXN1, ENSG00000229931, RNF144B, C6orf62, LINC02828, H3C1,
HFE, BTN2A2, BTN3A1, ENSG00000287966, H3C11, SCAND3, ENSG00000237775, SNRPC, ANKS1A, MTCH1, ENSG00000218986, SLC29A1, LOC100420052, GLYATL3, MCM3, CILK1, HCRTR2, PTP4A1, LOC105377858, CDC50A, MEI4, HMGN3, ENSG00000181705, TENT5A, LINC02542,
ENSG00000289020, SESN1, RPF2, TPD52L1, NCOA7, ENSG00000219284, MAP3K5, IFNGR1, REPS1, EPM2A, AL023806.2, AKAP12, ESR1, RNA5SP223, TIAM2, RPL21P69, LINC00574, WIPI2, MIR6874, ENSG00000235944, ENSG00000291099, RPL23AP51, ENSG00000287799, ENSG00000289109, LOC105375216,
MTURN, ITPRID1, TRGJP, TARP, ENSG00000289403, FASTKD4, AC004869.2, ENSG00000275400, ENSG00000251276, RNU6-337P, MTERF1, LOC112267986, GATAD1, PON1, AC073842.1, LRRC17, CTB-30L5.1, ENSG00000231210, ENSG00000287829, CFTR-AS2, AASS, ENSG00000234418, AC004594.1, HYAL4, SND1,
ENSG00000240790, LINC03008, CEP41, COPG2, AC234644.2, LINC-PINT, ENSG00000230101, AC015987.1, TRBV25-1, TCAF1, OR6B1, EZH2, ZNF767P, RN7SL845P, ENSG00000223508, ENSG00000270966, ENSG00000248538, AC079200.1, AC069185.1, PPM1AP1, PCM1, PSD3, REEP4, AC090820.2, RBPMS,
NRG1, LOC102723701, ENSG00000253688, AC103769.1, LOC101929488, ENSG00000254150, AC068389.1, ASPH, AC021785.1, SLCO5A1, SLCO5A1-AS1, LY96, ENSG00000288756, RNU6-1220P, CHMP4C, RMDN1, ENSG00000275103, C8orf88, MIR4661, RBM12B, RBM12B-DT, RBM12B-AS1, FSBP, UQCRB, UQCRB-AS1,
STK3, LINC02844, LINC02845, LOC101927413, AC016405.2, ZHX2, ENSG00000272384, ENSG00000243498, LINC00964, AC103718.1, PHF20L1, ENSG00000254313, ENSG00000253196, AL137071.1, PLGRKT, ENSG00000232946, AL591222.1, IFNE, HINT2, FXN, ENSG00000285130, GNA14-AS1, ENSG00000233457, LOC101927575, TUT7,
AL353752.2, GADD45G, AL158071.4, IPPK, FGD3, PRXL2C, ENSG00000230328, ZNF189, MRPL50, ELP1, ABITRAM, PALM2AKAP2-AS1, SHOC1, PAPPA, LOC105376244, TRAF1, RAB14, DAB2IP, OR1H1P, RABGAP1, ENSG00000286718, SURF4, MYMK, SEC16A, AL807752.2,
ENSG00000255585, PLCXD1, MID1, TRAPPC2, CA5B, SCML2, ENSG00000226048, RGN, CFP, ENSG00000283743, UXT, UXT-AS1, ENSG00000188459, ENSG00000289245, GJB1, MAP2K4P1, RLIM, UPRT, RNF128, OCRL, AIFM1, AL139234.1, ENSG00000225046, FIRRE, FHL1,
BCAP31, ENSG00000234620, TTC34, AL008733.1, PHF13, RN7SL731P, MTHFR, FHAD1-AS1, HNRNPR, ENSG00000215905, STPG1, AL512408.1, SLC9A1, SNHG12, ENSG00000237329, A3GALT2, CTPS1, ENSG00000288955, MUTYH, KLHL27, LRRC41, UQCRH, SLC5A9, FAF1, ENSG00000290102,
TTC39A, ENSG00000226147, PATJ, ENSG00000271200, RNU7-123P, FPGT, FPGT-TNNI3K, ENSG00000230863, ST6GALNAC3, NEXN-AS1, DNAJB4, AC103591.3, KYAT3, RBMXL1, ENSG00000287372, FNBP1L, ENSG00000224093, TLCD4, PALMD, RNU4-75P, EPS8L3, AHCYL1, ENSG00000226419, HMGCS2, AL592494.2,
POLR3C, RNF115, LOC124904613, H2BC18, ENSG00000253047, ARNT, AL391069.3, RNU6-1062P, TDRKH-AS1, LOC124904686, KHDC4, NAXE, BCAN-AS2, ARHGEF11, C1orf226, CCDC190, LOC127814295, UCK2, RPS18P4, SCYL3, ENSG00000228918, AL078645.1, ODR4, B3GALT2, ENSG00000227240,
ATP6V1G3, PTPRC-AS1, ENSG00000236439, KLHL12, LOC128031836, CD46, C1orf74, UTP25, NTRAS, KCNK2, ESRRG, RRP15, LOC124904668, MIR215, RNU6-1008P, TSNAX, TSNAX-DT, TSNAX-DISC1, ENSG00000287856, RNU1-74P, TBCE, LOC124904559, LOC105373223, SMYD3, AL731533.1,
LINC02669, ASB13, ENSG00000270111, ENSG00000289328, MASTL, YME1L1, EPC1, LINC00838, CREM, ENSG00000226808, AC069079.1, MBL2, KIFBP, TYSND1, CFAP70, MSS51, ADK, KAT6B, PPIF, ZCCHC24, ENSG00000225928, AC067750.1, LIPN, IFIT1, HECTD2,
KIF11, CC2D2B, ENTPD1-AS1, ARHGAP19, ZFYVE27, COX15, CUTC, ENSG00000285932, CPN1, CNNM2, LOC107984265, LOC105378482, ACSL5, GFRA1, FGFR2, ACADSB, ENSG00000235010, IFITM1, AC068580.1, ENSG00000250644, LOC644169, DENND2B, LDHA, TMEM86A, LOC124902847,
HIPK3, ELF5, SLC1A2-AS1, AC024475.1, ATG13, HARBI1, AC021573.1, AC090589.2, MIR6745, OR5B12, PRPF19, ENSG00000257052, RNU6-933P, RN7SL309P, ENSG00000179038, CLCF1, AP003419.3, NUMA1, LRRC51, LRTOMT, SPCS2, EMSY, RSF1, AAMDC, ALG8,
LINC02728, LINC02951, MIR1260B, ENSG00000270868, RNU6-952P, MMP13, ENSG00000204403, NPAT, RDX, REXO2, SIDT2, FXYD6, ATP5MG, ENSG00000285827, AP001267.4, C2CD2L, ENSG00000263873, NECTIN1, AP000866.6, EI24, STT3A, KIRREL3-AS3, KCNJ5, RNU6-874P, ACAD8,
THYN1, TEX52, CD163L1, SLC2A14, ENSG00000256155, KLRC2, ENSG00000255641, GPRC5A, ENSG00000256283, AEBP2, ABCC9, AC007671.1, ETNK1-DT, LINC02955, DNAI7, ETFRF1, AC008011.2, ENSG00000255760, DNM1L, ENSG00000257643, RNU6-249P, PLEKHA8P1, ENSG00000269514, CCNT1, DNAJC22,
MCRS1, RNF41, RNU6-879P, TSFM, AC135279.4, GNS, ENSG00000256083, TMBIM4, ENSG00000228144, SLC35E3, YEATS4, AC011601.1, ENSG00000257894, ENSG00000257956, ENSG00000258044, LINC01490, ENSG00000242850, ENSG00000257512, RNU6-808P, HAL, ENSG00000257878, CDK17, ENSG00000258846, GNPTAB, WASHC3,
ENSG00000290003, CORO1C, KCTD10, RBM19, AC012157.3, FBXW8, ENSG00000279001, ANAPC5, RNF34, ENSG00000257097, AC068787.2, LINC02418, AC055717.2, RIMBP2, ENSG00000256343, RPLP1P13, MIR2276, USP12, ENSG00000186184, LINC00572, HSPH1, AL138999.1, RFC3, ENSG00000288542, ENSG00000277831,
WDFY2, ENSG00000271652, DIAPH3, AL139230.1, ENSG00000225579, TGDS, ENSG00000271625, IPO5, DOCK9, HMGB3P4, CLYBL, AL137139.2, ENSG00000270632, TMTC4, LIG4, ZNF219, TMEM253, CHD8, TRAV12-2, RBM23, ENSG00000237054, PRMT5, PRMT5-DT, GMPR2, NEDD8,
NEDD8-MDP1, NFATC4, ENSG00000257523, HEATR5A-DT, TTC6, SAV1, GNG2, FERMT2, AL158801.3, TMEM260, ESR2, AKAP5, AL139022.2, ENSG00000258626, MED6, RN7SL683P, PSEN1, AC005280.1, SLIRP-OT1, AL357172.1, LINC02309, ATXN3, GOLGA5, SERPINA6, DICER1,
AL355102.3, ATG2B, EML1, EVL, SNORD113-3, DIO3OS, RNU6-244P, ANKRD9, EXOC3L4, AL161669.3, IGHV4-80, ARHGAP11B-DT, ARHGAP11B, MTMR10, NOP10, NUTM1, ENSG00000259380, ENSG00000259269, BUB1B, KNL1, GCHFR, AC073657.1, ENSG00000262560, DUT, TIPE3,
RSL24D1, PRTG, AC084781.1, TPM1, CLN6, CT62, MORF4L1, FDPSP9, LOC105370921, UBE2Q2P1, LINC00933, ENSG00000291028, ENSG00000259273, SEMA4B, ENSG00000288872, ENSG00000279846, ENSG00000259205, LOC102723335, ZNF598, FLYWCH1, NAGPA, CARHSP1, ATF7IP2, EMP2, LINC02186,
ENSG00000241067, GP2, ENSG00000291188, MIR3680-2, SEPHS2, ENSG00000260899, TMEM265, FBXL19, FBXL19-AS1, KAT8, AC135050.5, NKD1, CHD9, ENSG00000279722, AC007491.1, AC018557.3, LOC100420066, ENSG00000261348, ZFHX3, MLKL, AC025287.2, LINC02131, OSGIN1, KLHL36, ENSG00000197912,
SERPINF2, ENSG00000279340, AC090617.2, TSR1, ENSG00000289388, ENSG00000263219, ASGR1, RPL26, ENSG00000263809, ENSG00000288750, AC005244.2, AC002553.1, FLII, ALDH3A1, ENSG00000273171, ENSG00000290928, SLFN5, AC022916.1, ENSG00000289211, PEX12, YWHAEP7, AC006441.1, AC004231.3, AC100808.1, LINC00910,
GPATCH8, DBF4B, AC091179.1, ENSG00000240995, FAM117A, ENSG00000285897, SEPTIN4-AS1, ENSG00000278863, DHX40P1, ENSG00000270587, ENSG00000290646, ENSG00000283376, SSTR2, ENSG00000264860, RAB37, ENSG00000265342, TMEM94, MXRA7, PGS1, CBX2, AC100791.3, PCYT2, NARF, NARF-AS2, TBCD,
AP000894.4, ENSG00000265907, MIR3976HG, RNA5SP449, AP005137.2, AFG3L2, ENSG00000267032, ESCO1, AC011731.1, ENSG00000264193, AC007996.1, MIR4319, AC100778.1, AC100778.4, AC105227.1, ENSG00000267396, AC105105.3, AC064801.1, ENSG00000265698, AC103808.1, HSBP1L1, DPP9, ZNF177, ZNF433-AS1, ENSG00000286098,
NFIX, EPS15L1, LRRC25, UBA52, AC008507.2, GARRE1, AC010504.1, DPF1, YIF1B, NFKBIB, FBXO17, ZNF780A, SERTAD1, AC010271.2, ZNF428, ZNF222, ENSG00000267022, ENSG00000267144, ZNF226, AC138470.2, ENSG00000267346, SLC1A5, CARD8, GYS1, RUVBL2,
COX6CP7, ZNF473, ZNF350, ZNF160, LENG9, ENSG00000242136, ENSG00000223734, SNORD14, ENSG00000237953, MPV17, LOC105374378, AC104695.4, COX7A2L, AC010883.3, ENSG00000225842, CIMIP6, SANBR, ENSG00000172974, ENSG00000232046, CNRIP1, C2orf42, NAGK, AC007881.3, RPS15AP13, SPR,
AC104135.1, LINC01293, RN7SKP83, ENSG00000269383, AC092168.2, GCC2-AS1, ENSG00000236307, ENSG00000279957, LOC124906194, AC012508.1, AC012508.2, ENSG00000286873, MIR3679, RNA5SP104, ENSG00000275372, KCNJ3, AC061961.1, BAZ2B-AS1, CDCA7, ENSG00000227241, ZNF385B, AC093639.2, ITGAV, ENSG00000233766, ENSG00000213946,
LINC01827, PGAP1, ENSG00000287299, AOX1, TMEM237, AC007279.2, BMPR2, AC064836.3, RPL9P14, LANCL1, ATIC, AC012462.2, PECR, TMEM169, LINC01963, TNS1, GAPDHP49, MIR4439, ENSG00000289265, NGEF, LOC101928881, ENSG00000279218, AC012076.1, SCLY, SNPH,
ENSG00000289955, AL031670.1, CRLS1, FERMT1, TMX4, PLCB4, BTBD3-AS1, AL121759.2, NINL, ENSG00000226465, MIR1825, TRPC4AP, RPS3P2, CHD6, TTPAL, ACOT8, ZSWIM3, AL031666.3, DPM1, TSHZ2, AURKA, CSTF1, AJ006995.1, EPCIP, LINC00160,
AP001429.1, FAM3B, LOC128092249, MIR648, LINC00896, RSPH14, SPECC1L, ENSG00000215464, SPECC1L-ADORA2A, CHEK2, LOC107985579, AL096701.3, ENSG00000288778, IL2RB, RN7SL385P, TMEM184B, DMC1, CENPM, LOC101927551, SLC6A6, AC087591.1, AC090946.1, RARB, MIR466, ENSG00000291315,
ENSG00000232354, CCRL2, CCR5AS, BLVRBP1, AC112512.1, SEMA3F, GNAI2, LSMEM2, BAP1, PBRM1, SPATA12, PRICKLE2, FOXP1-AS1, ENSG00000290077, ENSG00000244461, ENSG00000240404, SETP6, PPATP1, ENSG00000288780, ENSG00000283367, TMEM45A, ABI3BP, CSP2, AC063944.3, LOC124900556,
ENSG00000276763, DZIP3, SIDT1, ENSG00000288667, GPR156, PARP15, MIR6825, TMCC1, LOC124906340, MRPL3, LOC105374114, TOPBP1, ENSG00000291042, AC096992.3, KRT8P36, ENSG00000286396, DBR1, ATR, HPS3, RNF13, SETP11, AADAC, LOC105374171, AC104472.5, AC091607.2,
MIR16-2, MIR15B, SPTSSB, RPL21P43, GPR160, TMEM212, ENSG00000287899, MMACHCP1, TBL1XR1, LINC00578, SNHG33, AHSG, ENSG00000214145, RNF168, ENSG00000249673, GBA3, PPARGC1A, RNU6-1252P, AC104066.4, AC110792.3, RNU6-197P, CENPC, ENSG00000251685, UGT2A3P7, AMTN,
AFM, SOWAHB, ANXA3, HNRNPD, ENSG00000272677, HSD17B11, LOC105377329, SMARCAD1, SMARCAD1-DT, BANK1, ENSG00000224207, RNU6-205P, MIR302C, MIR302A, NDST4, BBS7, BBS7-DT, IL2, ENSG00000251436, ENSG00000282855, JADE1, ENSG00000241411, LINC02511, NDUFC1, TMEM184C,
ENSG00000251298, NR3C2, LOC105377503, PSME2P3, NPY1R, DDX60, GALNT7, AC092673.1, LINC02509, LINC01098, TRPC6P7, LRP2BP, SDHA, CCDC127, ENSG00000260774, ENSG00000286001, LOC105374642, RETREG1-AS1, ENSG00000249359, CDH9, PURPL, RANBP3L, ENSG00000289540, CARD6, GHR,
PDE4D-AS1, MIR582, AC034234.1, ENSG00000233847, RPS2P23, ADAMTS6, NLN, AC010359.3, AC010280.3, AC093523.1, ARHGEF28, RNU6-1330P, AC008581.1, SSBP2, ENSG00000205464, ENSG00000245526, AC099554.1, AC123595.1, ENSG00000250049, AC026780.1, LOC100533629, AC008592.2, CAST, RNU1-73P, AC091987.1,
SLC25A46, ENSG00000249026, ZNF474-AS1, ENSG00000283782, TCF7, XTBD1, EIF4EBP3, ENSG00000283155, ZMAT2, PCDHB10, PCDHGA6, STK32A, ENSG00000250343, SPINK14, ABLIM3, MYOZ3, IRGM, GRIA1, MIR378H, MIR3142HG, LOC102546299, AC091820.2, ENSG00000289264, BOD1, ENSG00000230438,
BPHL, DSP, TMEM170B, EDN1, ENSG00000289981, NGRNP4, LOC105374981, SLC17A1, H2BC6, BTN2A3P, ENSG00000290009, AL021918.3, ENSG00000276302, ENSG00000286819, Z98745.2, ENSG00000224157, HCG15, DHX16, PRRC2A, ENSG00000289375, CLIC1, C2, KIFC1, TAF11, PPARD,
BRPF3, ENSG00000204110, TFEB, MAD2L1BP, SCIRT, RUNX2, CYP39A1, SLC25A27, EFHC1, LOC128092246, LOC100132834, OGFRL1, MTO1, TMEM30A-DT, FILIP1, AL356776.2, CYB5R4, ZNF292, LOC124901355, KLHL32, ENSG00000218173, RPL35P3, LOC101927664, LINC02534, ENSG00000223586,
AL445190.1, LINC02524, BCLAF1, ENSG00000286452, ADAT2, ZC2HC1B, PLAGL1, GINM1, KATNA1, THBS2, PHF10, AL354892.1, AL354892.2, CHST12, AP5Z1, AC004895.1, DAGLB, LOC107986763, MIOS, ENSG00000272894, RPA3, AC006482.1, HOXA3, ENSG00000272801, ENSG00000273433,
AC007036.2, ENSG00000244480, AC005154.4, TRPC6P10, LSM5, KBTBD2, NT5C3A, BBS9, EEPD1, ENSG00000106540, AC004837.3, OGDH, ENSG00000233952, AC073349.4, TPST1, ENSG00000289015, LOC105375366, RNA5SP234, SEMA3A, PPP1R9A, ZSCAN25, NYAP1, AC092849.3, EFCAB10, LINC02577,
GPR85, TFEC, CPED1, POT1, ENSG00000242588, ENSG00000273270, TRPC6P8, ZC3HAV1, NDUFB10P2, AGK, ATP6V0E2, ZNF596, ENSG00000255144, FGF20, ENSG00000285881, LOC124902062, AC091182.2, SNORD65B, CHRNB3, ENSG00000253186, ENSG00000289095, LINC02984, RNA5SP265, ENSG00000287301, AC092819.2,
CRISPLD1, PKIA, ENSG00000253553, AC087439.2, ENSG00000253217, NCALD, ENSG00000246263, KLF10, ENSG00000288945, RIMS2, UTP23, SACK1A-AS1, ENSG00000255313, AC100858.4, GSDMC, RNU6-144P, RANBP6, KDM4C, ZDHHC21, RPS6, ENSG00000276667, SUGT1P1, UBAP2, SPATA31G1, ENSG00000225639,
LINC01474, PRUNE2, VPS13A-AS1, AGTPBP1, LOC101927847, AL807757.2, AL162385.2, MIR6854, ENSG00000270332, ENSG00000242111, ENSG00000289227, RNU6-1013P, ENSG00000259953, ENSG00000237073, AL513122.2, MAPKAP1, EEIG1, SET, ENSG00000234705, TBC1D13, AL158207.2, FIBCD1, C9orf163, MAN1B1, MAN1B1-DT,
TOR4A, SHROOM2, RPS6KA3, SYTL5, FUNDC1, MIR222, CDK16, ARAF, WDR13, CHIC1, GLA, HNRNPH2, MORF4L2, FCF1P4, EOLA1, ENSG00000241489, EOLA1-DT, CETN2, ENSG00000063587, KDM5D, KDM5D-DT, Z98884.1, AL357140.4, ENSG00000279625, KDM1A,
PITHD1, RSRP1, AL031432.3, ENSG00000233246, AC099565.1, TEKT2, LOC100128093, DNALI1, ENSG00000237749, AIRIM, GJA9, ENSG00000272145, RNU5E-6P, MAST2, EFCAB14, SLC25A6P3, GAPDHP51, TUT4, AL591167.1, LINC01755, ENSG00000236341, LINC02777, NFIA-AS1, ENSG00000278967, ENSG00000116652,
LINC01359, PDE4B-AS1, LRRIQ3, PTGFR, RN7SKP272, ZNF644, TGFBR3, EPHX4, ENSG00000289483, LINC01787, ENSG00000273373, CYMP, PHTF1, SIKE1, TTF2, CD101-AS1, H2AC21, RNU2-17P, FALEC, CTSS, FLG-AS1, SHC1, LENEP, ENSG00000273088, MIR555,
IQGAP3, LINC02772, AL121985.1, MPZ, ENSG00000215840, SLC19A2, Z99572.1, FMO4, PRRC2C, MYOCOS, LOC124900454, C1orf105, TNFSF4, ENSG00000289589, RNA5SP71, TSEN15, AL158011.1, RNF2, ENSG00000229747, RNPEP, ENSG00000229652, ENSG00000223505, EIF2D, ENSG00000226843, HHAT,
RPL23AP18, NSL1, TATDN3, ENSG00000213036, CENPF, AL355526.1, SLC30A10, MARK1, LINC02817, LOC101927164, LEFTY1, ENSG00000230331, TTC13, ENSG00000229291, ENSG00000224727, AL645465.1, CATSPERE, AC025822.2, AKR1C1, U8, ENSG00000232807, ECHDC3, AL355870.1, RSU1, LOC105376435,
AL359697.1, MIR603, RN7SKP132, LINC02652, ENSG00000289874, LYZL2, ENSG00000233825, ITGB1-DT, ENSG00000271335, BMS1P1, ZNF488, HMGB1P50, CSTF2T, LOC105378305, RHOBTB1, LINC00845, PLA2G12B, AC073389.1, DUSP13B, AL157893.2, ENSG00000231569, SLC16A12-AS1, PANK1-AS1, TNKS2, TNKS2-DT,
HHEX, CEP55, ENSG00000276490, ZNF518A, ZDHHC16, EXOSC1, DNMBP, ENSG00000213277, AL121929.3, CFAP58, AL589166.1, GPAM, NHLRC2, DCLRE1A, TRUB1, ENSG00000227307, AL731566.3, PSTK, FANK1-AS1, DOCK1, DEAF1, ENSG00000285985, OR55B1P, OR51M1, TRIM34,
ZNF143, ZNF143-AS1, RNU6ATAC33P, ENSG00000289919, AC124276.1, ENSG00000254791, SPON1, LINC02682, PLEKHA7, ENSG00000290957, AC116534.1, CCDC34, CD59, PAMR1, MIR129-2, AC068205.2, CKAP5, LRP4-AS1, RN7SL652P, RN7SKP259, ENSG00000254786, OR4D8P, STX3, CYB561A3, ENSG00000254454,
RNU2-2, PLAAT5, TALAM1, KAT5, ENSG00000256514, ALDH3B1, KRTAP5-7, ENPP7P8, ENSG00000291247, LOC105369376, UCP3, PGM2L1, AP001085.1, MIR548AL, MOGAT2, EMSY-DT, LRRC32, RNU6-311P, CEP295, MAML2, MMP20, ENSG00000281655, PDGFD, LINC02719, SMARCE1P1,
PIH1D2, NKAPD1, ENSG00000254638, RNU6-1107P, AP003174.2, BUD13-DT, APOA5, AP001267.2, SORL1, ENSG00000290695, ENSG00000254509, ROBO4, AP001893.1, RNU4-86P, ENSG00000289936, FLI1, KCNJ1, AP001775.2, MIR3649, CRACR2A, ENSG00000283138, ENSG00000289105, RPS20P28, TMEM52B, TAS2R31,
LOH12CR2, ENSG00000290048, ENSG00000271215, H4C16, KCNJ8, AC008250.2, AC092794.2, FAM133GP, LMNTD1, ENSG00000255968, AC012150.2, AC087588.2, AC025031.4, AC008035.1, RPAP3, ENSG00000257433, PFKM, SPATS2, ENSG00000271490, SCN8A, PCBP2-OT1, HOXC11, HOXC6, HOXC4, ENSG00000273046,
MIR3198-2, ENSG00000258086, AC079313.2, ENSG00000274823, DCTN2, SLC16A7, AC084357.2, RASSF3-AS1, MIR548C, MIR548Z, TBC1D30, ENSG00000288591, LLPH, LLPH-DT, ENSG00000256077, RPL39P28, ENSG00000234925, NUP107, LOC100507250, ENSG00000256678, ENSG00000289595, PTPRQ, RASSF9, MRPL42, CEP83,
ENSG00000289437, ENSG00000289476, ENSG00000276398, ENSG00000278802, GOLGA2P5, NR1H4, UTP20, RNY1P16, ASCL1, AC089985.1, GPN3, FAM216A, LOC124900323, AC079384.1, AC125603.1, CIT, LINC01089, RSRC2, KNTC1, ATP6V0A2, NCOR2, ENSG00000279171, ENSG00000279993, AC137590.2, IFT88,
LOC105370103, AL512652.1, ENSG00000291041, CDK8, AL136439.1, ENSG00000247381, ENSG00000289569, RNU6-53P, ENSG00000229715, ENSG00000237637, CHCHD2P11, ESD, LINC00562, NUDT15, PHF11, RPL18P10, ALG11, LINC00550, ENSG00000289644, CLN5, ENSG00000283208, SCEL, ENSG00000288038, RN7SKP9, ENSG00000287330,
GGACT, ING1, TRAJ51, AL135999.3, PSME1, STXBP6, HEATR5A, BAZ1A, ENSG00000279434, RPL9P3, AL121790.2, ENSG00000259121, TRAPPC6B, KLHL28, TOGARAM1, MIS18BP1, RN7SL1, PYGL, BMP4, ENSG00000271484, KTN1, AL161757.5, GPR135, L3HYPDH, PLEKHG3,
LINC02324, ENSG00000289626, ENSG00000270975, RPL9P6, EML5, PSMC1, TTC7B-AS1, MEG3, ENSG00000225746, LOC124903420, LOC100128373, ZNF839, AL132712.1, ENSG00000259720, ARHGAP11A, ENSG00000262728, ARHGAP11A-SCG5, AC113146.1, HAUS2, LRRC57, ENSG00000285942, LOC124900370, ENSG00000279014, SQOR, LOC105370802,
AC012405.1, GLDN, LYSMD2, LOC107983981, MNS1, RPL21P14, FAM81A, GCNT3, ICE2, RORA-AS1, AC107241.1, ENSG00000259498, TRIP4, AC013553.3, AC013553.4, ENSG00000259512, KIF23, KIF23-AS1, CELF6, ENSG00000273025, MIR630, TBC1D2B, SH2D7, UBE2Q2P2, ENSG00000291159,
ENSG00000254779, LOC105370947, WDR73, ENSG00000241362, ZNF710-AS1, LOC105370993, RNU6-181P, ALDH1A3, HBA1, LUC7L, CLCN7, IGFALS, ELOB, AC092117.1, AC108134.2, ENSG00000140650, TMEM186, AC007221.1, SNX29, ENSG00000278979, AC026401.1, AC130651.1, CEP20, SMG1, ENSG00000260352,
REXO5, ERI2, TNRC6A, IL4R, AC106739.1, ENSG00000289754, ENSG00000103472, ENSG00000284671, ENSG00000247735, AC116348.3, ENSG00000260472, AC074050.2, CLUHP3, RNU6-845P, LINC02192, ACTG1P16, ENSG00000260057, AKTIP, LINC02140, LOC105371272, CES5A, AC092140.1, SLC38A7, ACD, PARD6A
